# oral epithelium

Organism: Danio rerio
Source: ZFIN single-gene phenotypes, by affected structure or process
Aspect: zebrafish anatomy

The epithelium that lines the oral cavity.  The oral epithelium epithelial cells with many short microvilli as well as mucous cells, rodlet cells and taste buds.

Genes whose perturbation gives this phenotype (3):
- fgf8a (fibroblast growth factor 8a): (has fewer parts of type taste bud) fgf8a<ti282a/ti282a> ZDB-PUB-110803-16
- fosab (Fos proto-oncogene, AP-1 transcription factor subunit b): (epithelial cell spatial pattern) gz7Tg + CRISPR1-fosab + CRISPR2-fosab ZDB-PUB-230904-62; (epithelial cell spatial pattern) gz7Tg + MO2-fosab ZDB-PUB-230904-62; (epithelial cell decreased size) gz7Tg + MO2-fosab ZDB-PUB-230904-62; 1 more
- foxe1 (forkhead box E1): (increased distribution) foxe1<rdb2/rdb2> (AB) ZDB-PUB-230331-44

Identifier: ZFA:0000816
Parent terms: is a epithelium; part of oral region
